Gene list: Polycystic lipomembranous osteodysplasia with sclerosing leukoencephalopathy
Species: Homo sapiens
Database: Enrichr library Rare Diseases GeneRIF ARCHS4 Predictions
Set type: genes associated with a disease
Resource: https://www.ncbi.nlm.nih.gov/gene/about-generif

Genes (200):
CARD9, FCGR3A, AMPD3, LGMN, TMEM51, NRROS, PPM1M, PLEKHO1, LILRB2, LGALS9, ADAP2, ADORA3, NCF2, NCF4, FCGR1A, SIGLEC9, KCNAB2, ARHGAP4, OSCAR, TLR2, CCR1, FPR3, MS4A7, LAIR1, GNAI2,
MPEG1, RAB7B, FOLR2, TCIRG1, FCER1G, RHOG, STX11, PARVG, CTSS, C5AR1, FTL, ATP6V1B2, NPL, ITGAM, MYO1F, LILRB1, EMILIN2, GMIP, HLA-DRB1, UNC93B1, SH3TC1, SH3BP1, AOAH, HMOX1, VAV1,
SIGLEC1, LY96, IL17RA, PTPRE, CXCL16, GPR84, AIF1, HLA-DMB, C1QC, RNASE1, NPC2, CSF1R, CD53, ADGRE2, IL10RA, TBXAS1, ACP5, IRF5, MGAT1, PLD3, DOCK2, SLC15A3, TPP1, APOBR, RASSF4,
PIK3AP1, STAB1, SLC43A2, CTSH, NAGK, MAN2B1, HCLS1, THEMIS2, MS4A4A, PIK3R5, ADCY7, FERMT3, PRKCD, WAS, CYTH4, LILRA6, GRN, PLCB2, CD163, GAA, NCKAP1L, METRNL, SLC37A2, TNFRSF1B, MAFB,
CTSZ, CD4, IFNGR2, MMP9, CMKLR1, FMNL1, HEXB, PTAFR, CD300LB, NFAM1, LILRB5, RNF130, CTSB, SPI1, CCR5, CD68, C3AR1, SLC49A3, IGSF6, LHFPL2, ARRB2, HK3, FGD2, CHST11, KIAA0930,
CEBPB, NR1H3, TYROBP, SLC11A1, LY86, SLC7A7, CST3, STXBP2, ALOX5, TYMP, PSAP, TMIGD3, LILRB4, TNFAIP2, LYN, FUCA1, TNFRSF14, GGTA1P, VASP, FCGR2B, PILRA, CAPG, PLAUR, LAPTM5, TLR8,
LRRC25, MS4A6A, AP5B1, NFKBIE, SQOR, CD86, RIN3, TNFSF13, SAMHD1, TREM2, C1QA, PLA2G7, RNASE6, NINJ1, NLRC4, PLBD1, CTSD, BCL3, GM2A, CD14, PKD2L1, CD180, ARAP1, LSP1, VSIG4,
LILRB3, FGR, HCK, KCNK13, EFHD2, SLCO2B1, PLEKHO2, RELT, CYBB, CD84, TOM1, ITGAX, IFI30, GPSM3, SIRPA, ADA2, TRPM2, TFEC, RPS6KA1, CYBA, FCGRT, MYO9B, SLAMF8, GPX1, CREG1
